Cowpox virus Ati or CPXV158 protein (gene: ati)
Homo sapiens, Enrichr library Virus-Host PPI P-HIPSTer 2020

Set type: human proteins that interact, or are predicted to interact, with a virus or viral protein
Resource: http://phipster.org/

Genes (98):
BCAR3, STX3, H2AC7, HBG1, LPO, H4C1, FTL, BIRC2, SPTBN1, MACROH2A2, CENPA, BAIAP2L2, PPP3CA, H2BC18, H3-4, H2AC12, HBG2, UPF2, H2BC17, H2BC3, H2BC5, H2BC12, ATP5MC2, MACROH2A1, HIP1,
H2BC26, H2BC21, FGG, H2AC25, ROCK1, H2BC9, H2BC4, XIAP, KRT9, GAS7, SNX1, H2AJ, HBQ1, SHROOM1, STX1A, H2AZ2, H2AC11, H2AC1, MAFG, FTH1P19, GHR, FTH1, H2AC6, STX1B, PPP1CA,
CHRAC1, HBE1, HIP1R, TPM4, H2BC11, H3C1, ATP5MC3, H2AC14, H2BC13, CHRFAM7A, ARHGAP42, FTHL17, ARFIP2, PPP1CC, SPTBN5, H2AC21, PACSIN2, GINS1, TSNAX, FGA, PPP3CB, H2AC20, DR1, H3-5, STX2,
H2BC14, CHRNA7, HBB, H2AC18, TSN, PIK3R3, PPP3CC, KALRN, FGB, HBD, H2BC15, ABTB3, H2AZ1, ATP5MC1, PPP1CB, H2AC4, COQ7, DCTPP1, H2BC12L, FTMT, H2BC1, BAIAP2L1, H2AX
